Organism: Homo sapiens
Source: ChEA3 tissue library, other lower GI
Content: genes co-expressed with the factor in samples of this tissue

Co-expressed genes (300):
SLC18A3, ATP1A3, ACTL6B, KIF1A, ELAVL3, PRPH, NGB, SHISA7, RET, CELF3, HRH3, CPLX2, PHOX2B, HMX3, HMX2, SOX10, TUBB2B, NOS1, RP3-407E4.3, RIMS3, EEF1A2, SCGN, CACNG5, MAMDC4, RP3-422G23.4,
RTN1, RIMS4, CRYGEP, TAGLN3, KCNQ2, SNRPEP2, RPL31P28, GAP43, STMN2, LCN15, RLBP1, P2RX1, STMN4, RBBP4P5, MYT1, PPIAP22, GRIK3, CHD5, FAM163A, NSG2, AMACR, LRTM2, SLIT1, ARID3A, FGFR3,
CTD-2287O16.1, ELAVL4, PDYN, AC108059.1, SPOCK3, RP1-241P17.4, CACNA1B, ADGRB1, PLP1, MUC17, CHRNA3, RARRES1, CYP2W1, FMO1, RP11-570P14.1, RP3-407E4.2, ST6GAL1, PIRT, DCX, NYAP1, NCAM1, ERHP1, KIF5C, CTD-2140B24.4, CHAT,
PLAGL2, IGSF9B, CHST13, XRCC6P5, ARHGEF10L, ITM2C, PLEKHA6, LL0XNC01-16G2.1, HEPACAM2, TMEM235, IGSF1, JPH3, KRT8P11, TLX2, ERBB3, AC090498.1, PLXNA2, MAB21L1, TMEM179, NGFR, CUBN, AGT, CACNA1E, TMEM151B, CNNM4,
LRATD1, MAPT, FGFR4, EGF, HIF3A, PADI2, OR4E1, PITX2, NOL4, RP11-514P8.7, NOL4L, PARP4P1, DPYSL3, VSTM2B, ATP9A, DPYSL5, MRPS21P1, FOXA1, RPS27P14, FNDC9, ENC1, ALDH18A1, ALK, IL22RA1, HS3ST5,
VIP, CPNE9, IGSF3, LCN10, TMEM178B, HPN, MTSS1, SYT13, DSCAM, MYO7A, C1QL2, NECAB2, HNF4A, NXPE1, GATA6, PRODH, PAX4, HMGB1P28, CHGA, CLDN2, GALNT5, TRIM71, RP11-671M22.4, TPH1, NIPAL1,
PPP1R3B, CLCA1, RPL7P1, CTB-162E12.1, TRIM67, NEUROD1, INA, RP11-544O24.2, NYNRIN, MYBPHL, SLC5A7, POU3F4, RP11-738O11.13, KCNJ9, XPNPEP2, POU3F3, RP11-693J15.3, ZFP36L2, ACKR3, GATA1, SLC19A3, HNRNPA1P47, ALPK3, RPS15P9, TUBA1A,
ATP8A1, SORCS3, NEDD4L, AKAP1, SERPINA2, RP4-641G12.4, RP11-364M6.1, ANK2, SLC39A5, COL27A1, NACA3P, LGALS2, ABR, POFUT1, GPC3, THRB, COL20A1, MAPK13, CACNA2D2, TUBB2A, CDX2, HIC2, SPTBN1, EEF1A1P5, TMEM45B,
TMIE, LRRC55, C2orf72, RP13-395E19.2, MYOM3, TSPAN3, PTPRF, SPTAN1, KIF5A, HCRTR1, GDAP1L1, SNRNP200, SULT1C2, SEMA6A, SLC27A2, HEPH, MTMR11, GOLM1, SLC7A7, PTK2B, ASPG, RP11-641D5.1, NEO1, SATB2, RPS23P8,
ISX, SLC17A5, GNG3, RFLNA, DUSP26, PIK3C2B, MAF, NEFL, ATOH1, CILK1, GNS, SNAP25, ST14, LRP5, PARP1P1, CELSR3, SNRPFP1, CDH5, CICP11, C3orf22, TMEM164, HOXD1, RP1-249H1.3, GRIK4, SLCO2B1,
WSCD2, CPE, DCAF7, KLF5, REG4, JUN, HTR3A, ACSS1, PRR5L, CENPVL1, RP11-141O19.1, NHSL1, AQP12B, PRXL2B, MCF2L, SLC8A3, KLHDC8A, GCNT1, TNS3, ERBB2, ADCY8, MPZ, APLNR, IGF2BP1, ARPP21,
CDHR5, PCSK1, NEU1, IGSF9, IQCJ-SCHIP1, CCNG2, PNMA3, SSTR3, PDE3A, RAB6B, PTPRN2, SPRY2, CMIP, TSPAN18, DLX2, FLRT3, MICAL3, EBF3, CEBPA, NDRG1, PTGDR, SYT4, IRF2BP2, NCAN, SEMA4G

Transcription factor: PHOX2A (paired like homeobox 2A)
